Organism: Mus musculus
Source: miEAA, TransmiR Transcription factors precursor

microRNAs (19):
mmu-mir-12182, mmu-mir-128-2, mmu-mir-138-2, mmu-mir-1960, mmu-mir-26a-1, mmu-mir-3099, mmu-mir-3101, mmu-mir-344d-3, mmu-mir-378a, mmu-mir-5046, mmu-mir-5116, mmu-mir-5620, mmu-mir-6236, mmu-mir-6367, mmu-mir-6927, mmu-mir-6947, mmu-mir-759, mmu-mir-7681, mmu-mir-802

microRNA set: Pax7
